Organism: Homo sapiens
Source: Harmonizome dataset DisGeNET Gene-Disease Associations
Set type: disease
Association: gene-disease associations curated from genetic association studies
Measurement: genetic association by data aggregation from genome-wide association and other genetic association studies

Genes (90):
- ADAM10 (ADAM metallopeptidase domain 10)
- ADH1B (alcohol dehydrogenase 1B (class I), beta polypeptide)
- AHSA1 (activator of HSP90 ATPase activity 1)
- AIM2 (absent in melanoma 2)
- AIMP2 (aminoacyl tRNA synthetase complex interacting multifunctional protein 2)
- ALDH2 (aldehyde dehydrogenase 2 family member)
- ARR3 (arrestin 3)
- BCL2 (BCL2 apoptosis regulator)
- BDNF (brain derived neurotrophic factor)
- BECN1 (beclin 1)
- BTF3 (basic transcription factor 3)
- CARTPT (CART prepropeptide)
- CASR (calcium sensing receptor)
- CAV1 (caveolin 1)
- CD274 (CD274 molecule)
- CD276 (CD276 molecule)
- CDK6 (cyclin dependent kinase 6)
- CDK9 (cyclin dependent kinase 9)
- CENPH (centromere protein H)
- CLDN1 (claudin 1)
- CLDN7 (claudin 7)
- CRK (CRK proto-oncogene, adaptor protein)
- CRP (C-reactive protein)
- CXADR (CXADR cell adhesion molecule)
- CXCL12 (C-X-C motif chemokine ligand 12)
- CXCR4 (C-X-C motif chemokine receptor 4)
- CYP1A1 (cytochrome P450 family 1 subfamily A member 1)
- CYP3A4 (cytochrome P450 family 3 subfamily A member 4)
- DAPK1 (death associated protein kinase 1)
- DCBLD2 (discoidin, CUB and LCCL domain containing 2)
- EGFR (epidermal growth factor receptor)
- EPHB2 (EPH receptor B2)
- FASLG (Fas ligand)
- FOXM1 (forkhead box M1)
- FSCN1 (fascin actin-bundling protein 1)
- GJA1 (gap junction protein alpha 1)
- GNAS (GNAS complex locus)
- GRAP2 (GRB2 related adaptor protein 2)
- GRK6 (G protein-coupled receptor kinase 6)
- HAX1 (HCLS1 associated protein X-1)
- HGF (hepatocyte growth factor)
- HIF1A (hypoxia inducible factor 1 subunit alpha)
- ING1 (inhibitor of growth family member 1)
- INPP5D (inositol polyphosphate-5-phosphatase D)
- ITGB1 (integrin subunit beta 1)
- KDM5B (lysine demethylase 5B)
- MAP2K7 (mitogen-activated protein kinase kinase 7)
- MAPK1 (mitogen-activated protein kinase 1)
- MAPK14 (mitogen-activated protein kinase 14)
- MAPK8 (mitogen-activated protein kinase 8)
- MCL1 (MCL1 apoptosis regulator, BCL2 family member)
- MT-CO2 (mitochondrially encoded cytochrome c oxidase II)
- NGFR (nerve growth factor receptor)
- NOTCH1 (notch receptor 1)
- NR1I3 (nuclear receptor subfamily 1 group I member 3)
- PAFAH1B3 (platelet activating factor acetylhydrolase 1b catalytic subunit 3)
- PCDH20 (protocadherin 20)
- PDK1 (pyruvate dehydrogenase kinase 1)
- PDPK1 (3-phosphoinositide dependent protein kinase 1)
- PEG10 (paternally expressed 10)
- PHLPP1 (PH domain and leucine rich repeat protein phosphatase 1)
- PHLPP2 (PH domain and leucine rich repeat protein phosphatase 2)
- PIK3CA (phosphatidylinositol-4,5-bisphosphate 3-kinase catalytic subunit alpha)
- PIK3CB (phosphatidylinositol-4,5-bisphosphate 3-kinase catalytic subunit beta)
- PIK3CD (phosphatidylinositol-4,5-bisphosphate 3-kinase catalytic subunit delta)
- PIK3CG (phosphatidylinositol-4,5-bisphosphate 3-kinase catalytic subunit gamma)
- POLDIP2 (DNA polymerase delta interacting protein 2)
- PPIG (peptidylprolyl isomerase G)
- PRKAR1A (protein kinase cAMP-dependent type I regulatory subunit alpha)
- PRPF31 (pre-mRNA processing factor 31)
- PTEN (phosphatase and tensin homolog)
- PTGS2 (prostaglandin-endoperoxide synthase 2)
- PTPN11 (protein tyrosine phosphatase non-receptor type 11)
- RAC1 (Rac family small GTPase 1)
- RNF19A (ring finger protein 19A, RBR E3 ubiquitin protein ligase)
- S100A11 (S100 calcium binding protein A11)
- S100A4 (S100 calcium binding protein A4)
- SMUG1 (single-strand-selective monofunctional uracil-DNA glycosylase 1)
- SPG7 (SPG7 matrix AAA peptidase subunit, paraplegin)
- STAT3 (signal transducer and activator of transcription 3)
- STK33 (serine/threonine kinase 33)
- STMN1 (stathmin 1)
- TCN1 (transcobalamin 1)
- TNF (tumor necrosis factor)
- TNFRSF10B (TNF receptor superfamily member 10b)
- TNFRSF1A (TNF receptor superfamily member 1A)
- TNFRSF1B (TNF receptor superfamily member 1B)
- TP53 (tumor protein p53)
- TRIM13 (tripartite motif containing 13)
- VEGFA (vascular endothelial growth factor A)

Gene set: Squamous Cell Carcinoma Of The Hypopharynx
Link: https://www.disgenet.org/browser/0/1/0/C0280321
